Organism: Xenopus laevis
Source: Gene Ontology annotations
Aspect: biological process
Evidence codes: IEA electronic annotation

Genes annotated directly (3):
- nmrk1.L (nicotinamide riboside kinase 1 L homeolog): acts upstream of or within, IEA
- nmrk2.L (nicotinamide riboside kinase 2 L homeolog): acts upstream of or within, IEA
- nmrk2.S (nicotinamide riboside kinase 2 S homeolog): acts upstream of or within, IEA

Further genes annotated to more specific terms (72):
afmid.L, aldh1l1.L, aldoa.L, aldoa.S, aldob.L, aldob.S, aldoc.L, aspdh.S, bpgm.L, bpgm.S, eno1.L, eno1.S, eno3.L, eno4.L, foxk2.L, g6pd.L, gapdh.L, gapdh.S, gck.L, gpi.L, gpi.S, h6pd.L, h6pd.S, haao.L, hk1.L,
hk3.L, hk3.S, hkdc1.L, hkdc1.S, kynu.L, nadk.L, nadk2.S, nadsyn1.L, nampt.L, nampt.S, naprt.S, naxd.L, naxd.S, nmnat1.L, noct.L, pdxk.L, pdxk.S, pfkm.L, pfkm.S, pfkp.L, pfkp.S, pgam1.L, pgam1.S, pgam2.L, pgam2.S,
pgd.L, pgk1.L, pgk1.S, pgls.L, pgls.S, pklr.L, pklr.S, pkm.L, pkm.S, pnpo.S, qprt.L, rbks.L, rpe.S, rpia.L, shpk.L, shpk.S, slc25a12.L, slc25a13.L, slc25a13.S, taldo1.L, tpi1.L, tpi1.S

GO term: pyridine-containing compound metabolic process
The chemical reactions and pathways involving a pyridine-containing compound, i.e. any compound that contains pyridine or a formal derivative thereof.
Identifier: GO:0072524
Synonyms: pyridine and derivative metabolic process; pyridine-containing compound metabolism
Parent terms: is a metabolic process
Child terms with annotated genes: vitamin B6 metabolic process (3); nicotinamide nucleotide metabolic process (69); quinolinate metabolic process (2); pyridine-containing compound biosynthetic process (15); pyridine-containing compound catabolic process (38)
